Organism: Mus musculus
Source: miEAA, GO Annotations indirect mature

microRNAs (4):
- mmu-miR-15a-5p
- mmu-miR-24-3p
- mmu-miR-541-5p
- mmu-miR-136-5p

microRNA set: taste receptor binding (GO:0031883)
